Organism: Homo sapiens
Source: DisGeNET, all sources
Class: Disease or Syndrome

Score 0.3 or more (1):
HAMP

Score 0.1 to 0.3 (4):
RPGRIP1L, INPP5E, CC2D2A, TMEM67

Score below 0.1, mostly text-mined (4):
JAG1, ONECUT1, STK11, VPS33B

Disease: Intrahepatic biliary atresia
UMLS: C1855284
